endothelial tube morphogenesis (GO:0061154)
Danio rerio, FishEnrichr library GO Biological Process GeneRIF Predicted zscore

Set type: genes predicted for the term from their co-expression with genes already linked to it

Genes (104):
ackr3b, acvrl1, adgra2, ahr2, alcama, and1, and2, aqp1a.1, bmp10, cav1, ccdc80, cd2ap, cdh2, cdon, cemip2, col12a1a, col18a1a, col1a1a, col1a1b, col4a5, crabp2a, creb3l2, cyp26b1, dusp6, ednraa,
egfl7, ehd1b, eng, epas1b, ephb4a, ephb4b, esama, fbln1, fbn3, fgfr2, flt1, flt4, frem1b, fzd2, gas6, gna12a, gpc4, heg1, hes1, hmcn2, hspg2, igf2b, il6st, inppl1a, itga8,
itgb1a, jam3b, kank3, kdr, kdrl, klf6a, krt8, lum, macf1a, mcamb, mdka, meis1b, mmp11a, mmp14a, mmp14b, mmp2, msna, myh10, myo18ab, myo1cb, naca, net1, notch1b, pard6gb, plod1a,
ppp2r3a, prdm1a, prdm5, quob, rock2a, rpl22, rpl36, slit3, smad1, sox18, sox5, sox7, sparc, spry4, stab2, tbx20, tgfb3, tie1, tmem88a, tp53bp2a, tpm4a, trpv4, twist3, vap, vclb,
vgll4b, wls, yap1, zeb1b
